RNA 5'-cap (guanine-N7)-methylation
Mus musculus, Gene Ontology annotations

The process whereby a guanine in 5-cap is methylated at the N7 position of guanine.

Identifier: GO:0106005
Parent terms: is a RNA (guanine-N7)-methylation; part of 7-methylguanosine RNA capping
Aspect: biological process
Evidence codes: IEA electronic annotation

Genes annotated directly (3):
- Ramac (RNA guanine-7 methyltransferase activating subunit): involved in, IEA
- Ramacl (RNA guanine-7 methyltransferase activating subunit like): involved in, IEA
- Rnmt (RNA (guanine-7-) methyltransferase): involved in, IEA
